Relations of Homo sapiens SLC2A12 in MSigDB transcription factor motif sets, through Pathway Commons

SLC2A12 has its expression controlled by DBP; FOXO4; GFI1; LEF1; MYOG; NF1; STAT6; TAL1; TCF3.